Mefloquine
Homo sapiens, Harmonizome dataset DrugBank Drug Targets

A racemate composed of (+)-(11R,2'S)- and (-)-(11S,2'R)-enantiomers of mefloquine. An antimalarial agent which acts as a blood schizonticide; its mechanism of action is unknown. (Chemical Entities of Biological Interest Ontology, CHEBI_63609)

Link: http://www.drugbank.ca/drugs/DB00358
Set type: drug
Association: protein-drug associations by manual literature curation
Measurement: association by literature curation

Genes (8):
CYP19A1, HBA1, ADORA2A, CYP3A4, ABCB1, ACHE, CYP2D6, BCHE
